Organism: Candidozyma auris
Source: Gene Ontology annotations
Aspect: molecular function
Evidence codes: IEA electronic annotation

Genes annotated directly (3):
- B9J08_005363: enables, IEA
- CJI97_000195: enables, IEA
- CJI97_005446: enables, IEA

Further genes annotated to more specific terms (8):
B9J08_001451 B9J08_002752 B9J08_002973 B9J08_003116 CJI97_004863 DOT1 SET1 SET2

GO term: protein methyltransferase activity
Catalysis of the transfer of a methyl group (CH3-) to a protein.
Identifier: GO:0008276
Synonyms: protein methylase activity
Parent terms: is a methyltransferase activity; is a catalytic activity, acting on a protein
Child terms with annotated genes: methylated-DNA-[protein]-cysteine S-methyltransferase activity (1); protein-arginine N-methyltransferase activity (3); protein-lysine N-methyltransferase activity (3); histone methyltransferase activity (3); protein carboxyl O-methyltransferase activity (1)
